# PID_INSULIN_PATHWAY

Organism: Rattus norvegicus
Source: MSigDB C2, Enrichment Map gene sets
Note: members projected from human orthologs

Genes (38):
- Cav1 (caveolin 1)
- Rhoq (ras homolog family member Q)
- Ptpra (protein tyrosine phosphatase, receptor type, A)
- Exoc6 (exocyst complex component 6)
- Pik3r1 (phosphoinositide-3-kinase regulatory subunit 1)
- Grb10 (growth factor receptor bound protein 10)
- Ins2 (insulin 2)
- Rasa1 (RAS p21 protein activator 1)
- Foxo3 (forkhead box O3)
- Crk (CRK proto-oncogene, adaptor protein)
- Sh2b2 (SH2B adaptor protein 2)
- Exoc5 (exocyst complex component 5)
- Ptpn1 (protein tyrosine phosphatase, non-receptor type 1)
- Akt1 (AKT serine/threonine kinase 1)
- Nck1 (NCK adaptor protein 1)
- Prkcz (protein kinase C, zeta)
- Insr (insulin receptor)
- Exoc7 (exocyst complex component 7)
- Grb14 (growth factor receptor bound protein 14)
- Pdpk1 (3-phosphoinositide dependent protein kinase-1)
- Eif4ebp1 (eukaryotic translation initiation factor 4E binding protein 1)
- Exoc2 (exocyst complex component 2)
- Exoc3 (exocyst complex component 3)
- Sgk1 (serum/glucocorticoid regulated kinase 1)
- Hras (HRas proto-oncogene, GTPase)
- Sos1 (SOS Ras/Rac guanine nucleotide exchange factor 1)
- Nck2 (NCK adaptor protein 2)
- Akt2 (AKT serine/threonine kinase 2)
- Dok1 (docking protein 1)
- Prkci (protein kinase C, iota)
- Cbl (Cbl proto-oncogene)
- Grb2 (growth factor receptor bound protein 2)
- Ptpn11 (protein tyrosine phosphatase, non-receptor type 11)
- Pard6a (par-6 family cell polarity regulator alpha)
- Trip10 (thyroid hormone receptor interactor 10)
- Shc1 (SHC adaptor protein 1)
- Irs1 (insulin receptor substrate 1)
- F2rl2 (coagulation factor II (thrombin) receptor-like 2)
